Organism: Caenorhabditis elegans
Source: Gene Ontology annotations
Aspect: molecular function
Evidence codes: IBA biological aspect of ancestor

Genes annotated directly (2):
- mel-11 (cGMP-dependent protein kinase interacting domain-containing protein): enables, IBA
- gfi-2 (ANK_REP_REGION domain-containing protein): enables, IBA

GO term: myosin phosphatase regulator activity
Binds to and modulates of the activity of myosin phosphatase.
Identifier: GO:0017020
Parent terms: is a protein phosphatase regulator activity
